Organism: Gallus gallus
Source: Gene Ontology annotations
Aspect: biological process
Evidence codes: IEA electronic annotation

Genes annotated directly (3):
- KDF1: involved in, IEA
- IFT27 (intraflagellar transport 27): involved in, IEA
- IFT22 (intraflagellar transport 22): involved in, IEA

GO term: keratinocyte development
The process whose specific outcome is the progression of a keratinocyte over time, from its formation to the mature structure.
Identifier: GO:0003334
Parent terms: is a epithelial cell development; part of keratinocyte differentiation
